# Ncapg

Organism: Mus musculus
Source: miEAA, TransmiR Transcription factors precursor

microRNAs (1):
- mmu-mir-6236
